Relations of Homo sapiens ESYT3 in MSigDB transcription factor motif sets, through Pathway Commons

ESYT3 has its expression controlled by FOXF2; PAX4.